Organism: Homo sapiens
Source: Enrichr library Rummagene transcription factors
Set type: gene sets mined from supplementary tables of open-access papers
Resource: https://rummagene.com/

Genes (39):
ADO, ALPG, ALPI, ALPP, AP2M1, BCL10, CAMKK1, CATSPER2, CHMP5, CTSZ, ELAVL2, FFAR3, FXN, GATD1, GGH, GGPS1, GPR42, IPO9, KRT32, KRT79, LAT, LOXL3, MAK16, NPTN, PNMA1,
PRMT5, PTPRR, SBSN, SEC14L2, SERPINB10, SLC22A10, SLC22A25, SLC22A9, STK38, TFPI2, TMEM88, UBE3A, ZKSCAN5, ZMYND8

Gene set: PMC3470785-NIHMS377161-supplement-3.pdf-576-ZNF688 ZNF688
Study: PMC3470785
